Organism: Drosophila melanogaster
Source: TransmiR v3, ChIP-seq

Level 1: binding at a predicted promoter (122):
dme-mir-10404, dme-mir-8, dme-mir-11, dme-mir-9380, dme-mir-4984, dme-mir-4978, dme-mir-2535b, dme-mir-7, dme-mir-281-2, dme-mir-315, dme-mir-967, dme-mir-11182, dme-mir-4975, dme-mir-3644, dme-mir-9372, dme-mir-4909, dme-mir-2281, dme-mir-281-1, dme-mir-100, dme-mir-970, dme-mir-966, dme-mir-9b, dme-mir-2494, dme-mir-375, dme-mir-4977,
dme-mir-310, dme-mir-4968, dme-mir-4965, dme-mir-2a-1, dme-mir-2a-2, dme-mir-994, dme-mir-980, dme-mir-2498, dme-mir-4961, dme-mir-982, dme-mir-4913, dme-mir-313, dme-mir-9377, dme-mir-2497, dme-mir-4956, dme-mir-79, dme-mir-304, dme-mir-4964, dme-mir-10, dme-mir-2282, dme-mir-4953, dme-mir-4940, dme-mir-9379, dme-mir-303, dme-mir-318,
dme-mir-308, dme-mir-283, dme-bantam, dme-mir-9374, dme-mir-312, dme-mir-4962, dme-mir-4987, dme-mir-1008, dme-mir-995, dme-mir-1001, dme-mir-1003, dme-mir-4912, dme-mir-4949, dme-mir-991, dme-mir-4918, dme-mir-13b-2, dme-mir-306, dme-mir-3641, dme-mir-2496, dme-mir-983-1, dme-mir-2493, dme-mir-4960, dme-mir-3643, dme-mir-983-2, dme-mir-1006,
dme-mir-12, dme-mir-193, dme-mir-275, dme-mir-9370, dme-mir-4955, dme-mir-1013, dme-mir-1012, dme-mir-992, dme-mir-1007, dme-mir-2495, dme-mir-9c, dme-mir-988, dme-mir-2b-2, dme-mir-965, dme-mir-2b-1, dme-mir-190, dme-mir-4910, dme-mir-2489, dme-mir-4943, dme-mir-4911, dme-mir-2283, dme-mir-984, dme-mir-33, dme-mir-1015, dme-mir-4957,
dme-mir-311, dme-mir-305, dme-mir-125, dme-mir-998, dme-mir-9383, dme-mir-1009, dme-mir-4951, dme-mir-4948, dme-mir-4970, dme-mir-3642, dme-mir-92a, dme-mir-3645, dme-let-7, dme-mir-4981, dme-mir-4915, dme-mir-31a, dme-mir-92b, dme-mir-2500, dme-mir-4942, dme-mir-4944, dme-mir-4971, dme-mir-4983

Transcription factor: Dref (DNA replication-related element factor)
